Gene list: PMC9365794-41531 2022 366 MOESM3 ESM.xlsx-LRRK2-Genes LRRK2
Species: Homo sapiens
Database: Enrichr library Rummagene kinases
Study: PMC9365794
Set type: gene sets mined from supplementary tables of open-access papers
Resource: https://rummagene.com/

Genes (1845):
LATS1, CREBRF, ZNF419, FKBP8, MRPL47, FUNDC1, TMTC1, ATP1B1, ARHGAP30, DGKI, HMBOX1, BCAP31, SOD1, GPR75, R3HCC1, LRRC4C, ERN1, ATXN7, TTLL4, TOX2, PSMD8, CCDC167, SH2D4B, NAIP, RHOH,
PSG6, BMPR2, CCT2, AK4, PLEKHM3, PSMB3, HLA-DRB5, PEBP1, TMEM35A, ANKRD37, ADH1B, PIK3C2A, ETV3, LRP1, ATP2A3, PRIMA1, CACNA2D1, TMEFF1, SLC25A10, CLIC1, STX16, NCOR2, DPP8, SNRPN, HIPK2,
PLAAT1, PLEKHN1, OLFM3, COMMD9, IL7R, LCK, ZBED6, HMMR, ANKRD63, SHC4, HS3ST3A1, ERAP1, PHC3, ACADL, NDUFS3, PRDX2, KLHL24, NDUFB11, MND1, NUDT15, OTULIN, LSM3, DNLZ, PSG3, TNR,
RICTOR, NDUFB1, ACTL6B, MBNL1, BLVRA, HOXA1, THBS2, ARHGEF37, AP3S1, CBX3, BMP6, STON1, PARL, TUBGCP6, EMC1, GBP2, SYNPO, PRDM11, NMI, DNAJC19, NSD3, DLG1, SPINK6, C2CD3, HACD2,
VEGFA, SLC25A16, SEL1L3, MYORG, RPRD2, RAN, PCLAF, AACS, CCDC169-SOHLH2, BICD1, NUTF2, LDAH, RYR1, DLG3, RPA3, ASB4, ZKSCAN7, VMA12, TLCD5, ZZEF1, UBE2F, NHERF2, FOXO3, SLC8A1, HTT,
RAX, HEPACAM2, SH3BGRL, SNAPC3, HMOX2, LRCH3, PIKFYVE, RGS14, PURA, RBBP7, PLEKHG6, SMAD7, CCL27, LAMA5, TMEM222, PSG1, HES2, PURB, EDA2R, RANGRF, BPGM, RHOBTB3, SLC27A1, EMC4, RO60,
DBF4, DCLK1, CEMIP, CD40, CHAF1B, TTK, SIAE, C1QL1, FGF11, PPP1R3E, AGO3, ELOB, SLC16A7, SLC6A7, CFB, MUC19, NEFL, AK4P3, DLD, BORA, DNAJC8, GPALPP1, CPNE5, CENPS, CLK4,
ZNF852, ZNFX1, MRPL40, CSTPP1, CHRNA5, NME1, NDUFAB1, H4C11, LINGO1, LEF1, HNRNPA1L3, NDUFB7, PEAK1, TMED7-TICAM2, TUBB3, ARG2, CHST2, MGST3, POMC, CHMP2A, IGF2R, GOT2, SMUG1, B3GALT2, UVSSA,
RAB4B, KANTR, ARFGEF2, PCMT1, ATP6V1B1, NDUFC2, TMEM163, AURKA, MAN2A2, LSM4, AZGP1, ZXDC, ZNF880, PTPRO, TPM3, H4C4, FAP, DIP2A, H2AZ2, UAP1L1, CDK5RAP3, ZBTB1, MSANTD3-TMEFF1, RFK, LNPEP,
H4C3, SARNP, C4A, CFL1, NKX6-2, TANC1, TM4SF1, NMU, RASAL2, CCDC124, ZNF428, JMY, FXN, SDHAF2, MRPL34, CMC2, PLXNB3, YBX2, BARX2, SP5, PFN2, GOLGA3, CDK12, SELENOW, IMP3,
HSPE1, CRTAM, CDKN3, NQO1, KL, NAT14, DLGAP5, CLDN1, ZNF160, ABL2, TYMP, PNMA8B, IRF9, ZNF526, UQCRHL, MYNN, ATP2B4, CEP290, UQCR11, CDC25C, HAGH, ACOT7, ADORA2B, FAIM2, FOXD4L1,
APOC1, SHPK, CRAMP1, TMEM205, MRPL15, NTNG1, PCDHB3, HIPK3, NTSR1, LSM7, TUBA1B, HEG1, KNSTRN, CAMKK2, BASP1, H4C15, EPCAM, HTRA1, SNX19, MAMDC4, TEX15, TMEFF2, COX7A2P2, TRHR, H2AJ,
PSMB2, JMJD1C, TUBA1A, NWD1, B3GALNT1, COL7A1, CDC123, RADX, TSPYL5, RBM14-RBM4, STX7, CPB1, EIF1AY, FOXD4L3, EIF5A, LRRC61, PCLO, DTX3L, MTMR3, ANKZF1, ALPK1, SETD7, PDCL2, PHF10, FILIP1L,
FAM3B, MYL6B, SAAL1, GRHPR, MICOS10, STC2, OTUD4, SERPINA3, EGFR, ZBTB38, KHK, SUMO2, COX6A1, PKIB, NAA11, CDCA8, CCNQ, PPIA, UBE4B, RCOR2, DDAH2, ZNF726, OPRM1, POLR3H, EPG5,
UFL1, SYNRG, WWOX, TAS2R3, KCTD8, PSMD4, ANKRD12, SMS, ZNF397, WNK1, RAB2A, TASOR2, TCEAL5, PARP4, FBXO30, GPC3, MPP2, ZBTB25, MICU1, P4HA3, UGT2B4, COX11, XRCC6, ALG6, NLRC5,
FBLL1, TMSB10, POLR2A, DOCK5, EXOSC9, PMEPA1, NSMCE4A, PCSK1, U2AF1, CARD19, NUDT10, LBHD1, GNB2, FAF1, ARHGEF19, RBM15, NCBP2AS2, PTPN23, NR0B2, FMC1-LUC7L2, CRIP2, EMCN, RBM4, HRAS, TRIM56,
INTS12, ARC, RNFT2, YIPF4, MAN1C1, FH, SMURF2, ATP5PD, PRKCZ, IRS2, POLB, RPAP2, AFAP1L1, NDUFV2, ATAD2B, CYBRD1, BBS10, ZCCHC17, PXMP2, KIF6, LHFPL2, ASRGL1, MAMLD1, PTPN14, ZNF35,
EIF1AX, GPC2, IL1RAP, RPS26, SDR42E1, WASHC3, THEM6, FOXD4L6, CAP2, RBM26, CCSER1, KLHL1, GLO1, PABPC4L, PSMD13, GARRE1, PFDN1, CCNA2, ADRM1, MALT1, H4C16, ARHGEF1, ABHD12, ADGRG7, RIF1,
TNFAIP3, JPT1, MYO9A, ATP5F1EP2, PSMB6, MZT2B, RNPC3, PPARA, SRCAP, SAE1, PTK2B, AURKAIP1, CEP250, SMYD3, FAM216A, NLRP1, LYNX1-SLURP2, WNK2, PRKCQ, HMGN1, BLVRB, COCH, ITSN2, NKX2-4, ATP5F1D,
CCL28, ACAP2, CORT, PHLPP2, ZNF469, HIKESHI, BCL9L, OSBPL7, HDAC11, GATAD1, FXYD6, GPR179, ECHS1, COL25A1, SCAF11, TIMM23B, MIOS, DDI2, HELZ, MMP16, RUMY4, RHBDD2, TSTD1, MGAM2, KGD4,
TMSB15A, AIG1, STON1-GTF2A1L, PLOD2, BRWD1, CCNB2, STX18, MKKS, UTP25, SF3B5, CRYM, ACTR1A, IER5, UHMK1, PPRC1, AAGAB, COX7C, MRPL48, TMPRSS4, FAM149A, SLMAP, HDC, DIPK1B, SMCR8, ATP5PB,
TRAPPC5, PRTG, SNURF, UBE2L5, PFDN2, MAML1, CELSR3, MYOC, UBE2D2, NDUFB8, ID4, PAX1, TSC2, PRELID3B, PRMT1, TRMT44, TALDO1, GHRH, APELA, BTBD8, ELOC, H4C6, ARL9, PRUNE2, FLNC,
ATP5MJ, PARK7, PDPR, SEMA3C, CYRIB, PSMC3, TUBG1, COX6B1, RIN2, DPP10, ARL10, FIGN, SH3KBP1, GRM6, ECHDC1, TUSC2, SYNGR4, VAV2, MRGPRF, CHST3, PODN, MEX3C, GCC2, NOMO2, BMERB1,
MINK1, THAP2, ORC4, CRTC2, EFCAB3, PPA2, CEND1, SYNC, RP9, COXFA4, SERP2, AKAP10, GTF2I, NAPB, ABHD14A, HNRNPA1L2, SVEP1, OSMR, PSMD6, IFITM2, PUS7L, UBE3A, DYNLT1, GRM1, H3-5,
MLF2, ZNF106, GCN1, SKP1, MTMR1, YWHAE, ZC3H6, CLSTN2, CYB5D2, CYCS, SCIN, CRISP3, HACD3, STOML2, PODXL2, MT2A, MRPS15, PTGFR, CKB, SZT2, ARL6IP1, NT5C, CCDC25, PRELID1, ANKRD26,
COPS9, RGS8, UCHL1, CKS1B, ERBB3, ANP32CP, CITED4, PTMS, NASP, DPYSL4, ATP5F1C, NOMO3, KMT2B, RBX1, MPND, STARD3NL, KRABD5, SRPX, DNAH2, REL, SNTB2, ATP5PF, WIPF1, MIGA1, SNF8,
ZNF716, UBXN7, SERPINB3, ZPLD1, CFLAR, NR2C2, IFNAR1, HOXB3, PAFAH1B3, TAF1D, MORF4L1, ARAP3, UBE2L3, ZNF284, GTF3A, SVIL, ERI3, COL27A1, LYNX1, MUC20, ARL5B, FAM221B, STMN3, NCALD, CLEC18A,
MTR, DNAL4, ADM, CACYBP, CYP27A1, SELENBP1, FOXD4, B3GALT5, LRRC20, CORO7, TIMM23, COA3, TAF7, YLPM1, BSN, EEF2K, MRPL22, NDUFA13, ZNF521, PTGS2, ATP10A, VWCE, GPR149, CPNE4, NR1D1,
CEP104, NCOA3, GLYATL3, RAPH1, OLFM2, HOXC13, ARNT, MEIOC, ADAM12, CUL9, CPNE3, PIP4K2A, INO80E, SPATA2L, HCFC2, SLC6A14, TSHZ2, RPP40, SLC16A11, MACROD1, MFNG, NEDD8, PENK, PIGU, DNHD1,
ASH1L, SEC31B, OR8D1, SLC51B, LMO3, SRP9, PLCG1, CALCOCO1, ADAMTS18, SNRPD1, ZFC3H1, MYH14, CENPX, RGS7, FMC1, ODAD2, TRPA1, PCDHB9, STARD13, KLB, CDC42EP1, MFAP4, ALMS1, CISD2, NAT1,
PDCD5, SERPINB4, SLC43A2, ZNF32, AGT, POLH, AGR2, PFDN6, SERGEF, LAMTOR4, ZBTB40, ZNF551, USP9X, CEP350, SLC4A7, LSM10, JAGN1, HDAC9, PBX1, IGIP, ACSM1, POFUT4, RC3H2, SSBP2, USP39,
ZNF490, STMN2, ARHGEF12, CYSTM1, HNRNPA2B1, H4C12, POLR2F, DNAJA1, SLC26A8, NDUFA5, MAP1LC3A, MORC3, CDC34, ARF3, H2BC5, HS6ST2, CEP135, PRRC2C, THSD1, PRPSAP2, TAF1L, PSMA6, MED27, CAMKMT, MNDA,
CLEC18C, COX7A2, CYRIA, PPP1R12B, ZDHHC13, SPEG, MDN1, MAD2L1, BDP1, ACER2, CHCHD3, CEACAM6, XKR4, PCNX1, NDUFB2, MYLK, HS3ST5, TMEM175, TXNL4A, ILF2, PSMD1, FDPS, MRPS28, MAPRE1, CYB5B,
LMX1B, LYPD3, ATP5F1B, EML5, OSBP, BEX3, HNRNPA1, EIF3K, NOM1, UBE2C, MED23, XRN1, SYNGAP1, NEDD9, LNX1, CDK1, FIG4, ITPKA, DZIP1L, PPP1R7, TK1, ADRB1, PROM1, GAMT, NDUFB6,
COPS3, REX1BD, PSMB7, DIDO1, ASB9, ATF7, NOSIP, PSMD7, CGREF1, LRRC8C, RAB11FIP5, GUCY1B1, BZW2, CEACAM7, RELN, NHP2, NDUFAF4, CALM2, HMBS, ETFB, IFT52, ZBTB37, ZNF708, AP2S1, MRPL12,
SPATA25, PIGC, ZNF773, PACC1, COX20, ZNF665, C8orf44-SGK3, SRRM2, DHDH, NEU3, FXYD6P3, RRP7BP, CD28, AFF1, POR, SETD1B, RBM24, PDCD2L, ANK1, UBE2T, ZNF718, PPFIA4, FAM241B, COX7B, NPR2,
MDP1, POLR3K, ABCA1, SNRPB2, TBCB, MAPKBP1, BARX1, WHAMM, HKDC1, CALCR, PTCD1, THBS4, H2AX, CDCA3, IFT27, NREP, TBC1D7, GTF2A2, FBXL4, NUFIP2, KLF3, NMRK1, OTUD7B, AEBP1, SIX4,
ZNF503, GBP3, ATXN1L, VCAN, CLEC1B, KCTD17, PSMB1, CNFN, HLA-DRB1, ARHGEF39, STC1, CDK5, SNRPD2, DRAP1, BUB3, FRMPD2B, EIF2AK2, OXTR, KIF27, NFAT5, ZFHX4, GPR160, COL16A1, SHISA9, TSLIG1,
PKD1, H2AC4, CEACAM1, NABP2, LTN1, PTGES3, NDN, ZBTB44, ANKMY2, R3HDM4, TNXB, ANKAR, GLB1L2, NDUFC2-KCTD14, RLN1, EP400, MYO15B, MYCBPAP, FRMPD2, TCEAL3, NRM, COPZ1, CHCHD6, TTBK2, NFIC,
ADRA1A, WDR25, DEPDC1B, NDUFA11, CKS2, MRPL28, SRSF3, ELK4, URB1, KCNJ5, PTPRT, ATP5ME, SPTY2D1, SNTB1, ZNF90, WFIKKN1, RUMY2, TBC1D1, ZNF846, NAA10, ATP5MC1, TMEM53, GOLGA4, DNAH11, COX5B,
C1QL2, SLC22A3, SAMD4A, ALG10B, TOPORS, TIPARP, MRPS18C, SLC35E2A, SYNPO2, TRAPPC4, RNF220, GPATCH2L, ERH, PAPSS1, PIN4, SEM1, IGLON5, ZNF732, TRANK1, VDAC1, FOXN3, KIF9, ATP5MC3, TSPAN13, IMMP1L,
PIEZO1, XTBD1, SNRNP35, BSND, BPTF, KMT2A, FOXD4L5, KPNA2, CSRP2, TMA7B, ZNF121, ZNF771, PPP3CA, CXADR, KDM6B, ACTR10, PAFAH1B2, FAHD1, MSL1, CEP41, EEF1AKMT3, NME7, KCNIP1, SUMO1, EBPL,
HLA-DMA, HPS5, ADGRD1, H4C5, KMT2C, SYT16, NCKAP5, BLTP3A, HSPB8, VPS13C, MPHOSPH9, ALDH7A1, RNF5, SS18L2, CASS4, TFF3, PIDD1, YIPF1, AFF4, RFXANK, DYNLRB1, MED13L, ADAMTS14, ODC1, FRMPD4,
MEGF9, RAC1, EPS8L1, ZNF347, EP300, RIIAD1, ZNRF2, CEP55, ATP5F1E, NAP1L4, PSG9, RGS2, SNRPF, UTP4, TRPV3, CA4, CREB5, PSMA3, ZNF595, NDUFB9, ABHD15, RNF213, ADH1C, STX8, OSBPL8,
PCDH7, ELF5, FSD1, PRR15L, RBBP8NL, PLAU, FAM227A, COP1, GALNTL6, PDE6D, PSG7, ARMH3, FNBP4, COX6C, OCIAD1, BUB1B, GJB2, SON, TRAF5, DENND5B, ZNF654, SPA17, SLC24A4, PRLR, SH3PXD2A,
CAMK1, FKBP3, HLA-DOA, LRMDA, AP1M2, FNDC3B, CALCA, PPP2CA, KLHDC8B, PLEKHJ1, RNASEH2A, TMPPE, OTOR, SGTA, NDC80, LOX, PTTG3P, IFITM3, CLK1, VPS29, HSPA2, EID2, MRPL13, TUBB, ANAPC13,
DYNLT2B, PSG4, SCUBE1, TBCA, S100A14, MYCN, ASB12, STIP1, PIN1, SAV1, ROCK1, ELMO1, PSMA4, RANBP1, CREB3L2, LSAMP, PSMD14, RAPGEF5, HMGN5, MAD1L1, UGT2B11, TXN, ARL2, TBXT, TMPRSS11E,
GPRIN3, UBE2G1, INSL5, DHRS7B, PLA2G7, TAS2R4, NIT2, FCHO2, NF1, MKX, H4C14, NR4A2, NGRN, TMEM119, IMMT, CENPU, TRIM14, H4C1, NR6A1, NFU1, HDDC2, EEFSEC, MAP3K2, LONRF2, H3-3A,
LDHB, ZKSCAN1, CIAPIN1, PCDHB10, COBLL1, KIF26B, TRIM25, ENY2, PPP1R1A, GARIN5B, PTPN4, CTC1, FCRLA, NDUFB3, PRRG3, RXFP3, DMXL1, HELZ2, HINT1, GDI2, PHF11, SYP, STK32C, IL34, UPB1,
SCG5, NFKB1, EMC6, UBE2N, MACROD2, KSR1, HOOK3, NET1, EIPR1, DSEL, KIF2C, TAF1, KMT2D, PMVK, ATP5MF, GPR135, FGF2, MLLT6, TMEM106A, ATP6V0B, POLR2K, TTC39B, TOGARAM1, GTF2F2, DUSP4,
MYO1E, PRR5, SSB, STMP1, BHLHE40, GLRB, RBM44, MRPL21, LAMTOR2, GPR157, TMC2, COX5A, MACF1, RUMY3, WFDC1, BPIFC, TMEM120A, HLA-DRB3, ATP5PO, ADARB2, HYLS1, IRX6, CORO1A, RPS26P11, YBX1,
HRK, LRRTM1, CLEC18B, MROH1, SIM1, ALG10, INIP, PPP2R2B, DNAH1, ABHD6, IRS4, PYGO1, TLN1, ATP5MK, GBP1, MINDY2, H2AZ1, ST7, VAV3, PLEKHA7, ANO6, ADAP1, GABPB2, GLRX5, CCDC186,
IQCN, NEK7, LRTM1, PGRMC1, BOLA3, PAM16, TAC1, ZBTB20, RNF150, KARS1, RMI2, RPF1, CA11, MXD1, PPP1R15B, GPR155, MKLN1, CHCHD1, LDB2, ESRRG, CCT8, CLGN, SNX18, BTBD7, PRND,
NOP10, DNAJC12, RNF39, UBR4, SBNO2, UBB, L3MBTL1, GATAD2B, PTGES3L, TNS2, HAUS5, GLA, DENND4C, CEP192, MYBL2, TRIM23, ZMAT3, GPSM3, NDUFS6, ATP23, THAP12, TLE5, UBN2, CORIN, RAB3D,
CCZ1B, USF3, KLRG1, EDF1, NT5C3B, ATL3, DPP7, ZNF483, RBFOX1, NDUFB10, CEACAM5, MICALL2, UGT2B10, NBEAL1, CNOT12, CACHD1, PHYH, NTAQ1, CAV1, VDAC3, CAPZB, UQCRH, MYH6, CCDC190, NDUFA6,
TRMT10C, ADAM29, NUMA1, CNTN3, KCNN1, TAPT1, PPP1R13L, NHLRC2, TAC4, MAN2C1, MON2, RFX1, PHF21B, SAPCD2, MZT2A, TRPV6, PHB1, COQ10A, NOP58, BRWD3, RUVBL2, RAB11A, SNAI1, H2AC8, CCZ1,
ANP32A, TNNI3, VWF, SOX11, SLC34A2, EEA1, RFC4, CHD9, SLC17A6, CPA2, DBT, FAM120A, COL11A2, BTAF1, DGUOK, GPR83, KLHL36, STMN1, EIF4E, MCRIP1, ESRP1, BBX, PNPLA7, INPP5A, SVIP,
CPLANE1, POLR2G, UBR5, NTM, ENC1, RPS19BP1, ASF1B, MARVELD3, NAT2, KDM2A, ROGDI, NTS, GFRA1, LMX1A, ARID4B, DGKG, PCCA, PDXP, RBM14, AP3M2, UTRN, ZNF605, SERTAD2, CEBPD, CADPS2,
PKD1L2, RPL39L, CD52, TIPE1, AGO2, FKBP5, SEMG2, MRPS21, PLK1, COMMD7, VLDLR, PTDSS1, PQBP1, MRPS11, RXRG, ZFYVE26, MAN1A2, DRG1, SEMG1, KLK12, PRC1, SUSD3, ACBD6, KCNH7, NDUFA12,
BSG, LIMD2, FIBP, CSGALNACT2, KIAA1958, FOXD4L4, YWHAZ, H4C13, CAD, C4B, ARF5, ADRA1D, EBP, ITGB3, DCTPP1, SOS2, SLIRP, ATP6V0C, CLDN10, SMAD5, SEC16B, GREM1, RFTN1, PDYN, SSTR5,
TECR, DPP4, BAZ2A, PTPRG, PTGS1, CALML3, LMBRD2, VSNL1, NDUFA3, STAT2, TUBB2A, ENPP6, RSF1, ATM, KDM6A, TUT7, POMP, FANCL, GCA, MYH7, JUN, PSG8, VRK1, AIFM1, NDUFA8,
MAST4, DYRK2, MEST, N4BP2, SEC11C, SMDT1, OBSCN, ZNF791, COL8A1, SNRPC, CUEDC2, ERGIC1, SLC66A2, ZNF780A, SLC35D1, SLBP, ZNF780B, TACC3, PLA2G4F, PLXNA3, H4C9, C4B_2, RLN2, SHISA6, YIF1B,
CGA, FAM234B, DENND11, COL4A1, LYPLAL1, CYB561, CNIH2, KDM5A, POLR2I, CCNB1, MOSPD2, ZNF354B, DCXR, MARF1, TRAM1L1, ZNF728, CCDC184, COL11A1, NTAN1, SLFN5, PIGX, ASXL2, RRP36, NCOA1, PYHIN1,
TACC1, UGT2B28, PLPPR1, PIF1, GRM7, CYP19A1, ZBTB26, VMA22, UGT2B7, UBE2NL, KLHL4, DNASE2B, CDH10, EDEM1, EOGT, TIMM17B, MYPOP, PSEN2, TXNDC9, ALG11, KLF8, SLC5A3, SPINK2, PAQR4, HMGB2,
VWA5B1, UROS, TIMM17A, CHN2, LMNB2, EIF5AL1, SNCA, SPOCK2, VPS13D, IFTAP, CITED2, GRIK2, CECR2, SEC16A, TDO2, ATP2B1, AHR, TMF1, DHX33, GIGYF1, UGT2B17, PTMA, PSMA7, COX8A, GUCY1A1,
MUC1, SEC24A, COL3A1, ANKRD54, MPZL2, MTCH2, NAE1, PNMT, MYBPC1, ATP5F1A, SGCE, NSG1, TRA2B, PPP1R11, ACTN1, KLHL28, L3MBTL3, TEP1, NAXE, KIAA1755, MB21D2, OMG, DTX1, TNFRSF25, VAT1,
CSF1, NAV1, QRFPR, NAMPT, ALDH3B2, PDZD11, ESR2, MT1X, KCNE4, SPEN, STAP1, CIC, ZBTB11, TCP11L1, CENPA, RNF111, ZSWIM7, VCPIP1, HSBP1, MRPS9, DTD1, OLA1, GALE, UNC13D, GPC5,
ZNF383, CALM3, PFKFB3, CCT7, MACIR, H4C2, WDR90, UBE2S, UTS2, SOHLH2, HLA-DRB4, DCBLD1, LRRD1, ANKK1, CDH9, SRSF9, ZWILCH, GLRX3, RAC3, NT5C3A, SMG1, SEPHS2, HDAC1, NTHL1, DYNLL1,
TMED7, TEF, ICAM1, TRIP11, GREM2, FOXK1, NOMO1, RUFY3, OTUD1, NDUFAF2, TCP11L2, HDAC2, CHKA, JRKL, UGT2B15, ACOX3, UQCRQ, ARHGAP15, MLLT11, MALRD1, ISLR2, KCTD12, BRPF3, TLL1, NPM2,
IGSF9B, ATP11A, TRPM7, HS3ST6, LENG8, BAD, NUPR1, PDZRN4, CBX1, STXBP5, SIK2, WDR64, CIB2, CYP2R1, HMGB3, ABLIM2, DTNBP1, POMK, DPM2, TPGS2, BRAF, HELB, LDLRAD4, SLC1A6, ATP13A3,
FBN2, FEN1, FZD8, ZDHHC4, DUSP12, PTTG1, MICB, ZNF142, PLEKHG5, TNXA, COX4I1, ADAMTS17, MED4, SGK3, ATP7A, ADH1A, COQ8A, PIGF, FBXO32, BRK1, PRDX5, SLC27A5, BAG3, SLC35E2B, APOO,
ATP1A3, ALPK2, ADAMTS9, MNMIP1, CCBE1, CDK8, RUVBL1, RAB33B, QSER1, SPICE1, RALY, SSNA1, JCAD, SHKBP1, CENPS-CORT, RANBP2, GK5, CEP295NL, TSC22D2, RUMY1, GP2, KCNS3, DNAJB6, ERCC6, TMA7,
PLB1, MACROH2A2, NIPAL2, HNRNPH2, LDOC1, HAUS3, NRP2, AKAP11, FN1, HSPBP1, PROKR1, PTTG2, SIDT2, NUDT11, RAB39A, ZNF117, GET1, GAP43, H4C8, SYT14, BAG1, RAB25, MICA, ARRDC4, IL1R1,
RRP7A, TUBB4B, NUSAP1, MELK, AURKB, TOMM40, SBSPON, STARD9, ZNF221, ARL3, ID2, RANBP10, SACK1F, OR2C1, TRAPPC9, GKN2, NXPE2, UGT2A3, MRPL20, TMEM179
